GO0034698 response to gonadotropin stimulus
Homo sapiens, miEAA, miRWalk GO mature

microRNAs (22):
hsa-miR-124-3p, hsa-miR-1256, hsa-miR-155-5p, hsa-miR-17-3p, hsa-miR-17-5p, hsa-miR-183-5p, hsa-miR-186-5p, hsa-miR-192-5p, hsa-miR-21-5p, hsa-miR-215-5p, hsa-miR-221-3p, hsa-miR-222-3p, hsa-miR-25-3p, hsa-miR-26b-5p, hsa-miR-30a-5p, hsa-miR-31-5p, hsa-miR-335-5p, hsa-miR-375-3p, hsa-miR-455-3p, hsa-miR-769-5p, hsa-miR-9-3p, hsa-miR-98-5p
